# primary ciliary dyskinesia 51

Organism: Rattus norvegicus
Source: Rat Genome Database disease ontology annotations
Evidence codes: ISO sequence orthology

A primary ciliary dyskinesia characterized by male infertility with markedly reduced progressive motility and multiple morphologic abnormalities of the flagella, chronic rhinosinusitis and bronchitis, and recurrent upper and lower respiratory infections that has material basis in homozygous or compound heterozygous mutation in the BRWD1 gene on chromosome 21q22. Situs abnormalities have been reported.

Genes annotated directly (1):
- Brwd1 (bromodomain and WD repeat domain containing 1): ISO from OMIM; ISO from ClinVar PMID:25741868

Identifier: DOID:0070764
Synonyms: BRWD1-related condition; CILD51
Parent terms: is a autosomal recessive disease; is a primary ciliary dyskinesia
